IKBKB
Homo sapiens, Harmonizome dataset NURSA Protein-Protein Interactions

inhibitor of kappa light polypeptide gene enhancer in B-cells, kinase beta. The protein encoded by this gene phosphorylates the inhibitor in the inhibitor/NF-kappa-B complex, causing dissociation of the inhibitor and activation of NF-kappa-B. The encoded protein itself is found in a complex of proteins. Several transcript variants, some protein-coding and some not, have been found for this gene. [provided by RefSeq, Sep 2011] (NCBI Entrez Gene Database, 3551)

Link: http://www.ncbi.nlm.nih.gov/gene/3551
Set type: interacting protein
Association: protein-protein associations by co-occurrence of proteins in complexes recovered using IP-MS
Measurement: protein complex by immuno-precipitation followed by mass spectrometry

Genes (2):
- IKBKG (inhibitor of nuclear factor kappa B kinase regulatory subunit gamma)
- CHUK (component of inhibitor of nuclear factor kappa B kinase complex)
